# BMPR1B (bone morphogenetic protein receptor type 1B)

Organism: Homo sapiens
Source: KEA3, GTEx.coexp library
Content: genes co-expressed with the kinase across GTEx samples

Co-expressed genes (300):
ABI2, ACBD7, ADCY2, ADCYAP1R1, ADD1, ADD3, ADGRB1, ADGRL3, AGAP1, AHCYL1, AIFM3, ALDH6A1, ALDH7A1, ALDOC, AMOT, APC2, AQP4, ARHGAP5, ARHGEF26-AS1, ARL3, ARNT2, ASB3, ASPNAT, ASTN1, ATAT1,
ATP1A2, ATP1B2, B4GALNT4, BAALC, BBS1, BBS2, BCAN, BRD3OS, BRINP3, C18orf32, C1QL1, C3orf70, CABLES1, CACNG4, CADM2, CADM4, CDH20, CDH4, CDIP1, CHST1, CHST10, CKB, CLIP2, CNTN1, COA5,
CPE, CRB1, CRB2, CSPG5, CST3, CTNNA2, CTNND2, CTXN1, CYP2U1, DCLK2, DDAH1, DIPK1C, DNAAF9, DNAL1, DTNA, DYNLRB1, ELOVL2, ENHO, ERBB4, ERI3, ETNPPL, FAM107A, FAM120C, FAM168A, FAM171A1,
FAM171B, FAM181B, FAM184A, FAM66C, FAT3, FBXO2, FGD5-AS1, FGF1, FMN2, FOXG1, GABBR1, GABRA2, GABRB1, GABRG1, GAREM2, GDF1, GDF11, GET1, GLUD1, GNA12, GNAO1, GNAQ, GOLM2, GPC5, GPM6A,
GPM6B, GPR137B, GPR143, GPR173, GPR37L1, GPRC5B, GRAMD2B, GRM3, H2AZ2, HABP4, HDAC11, HEPACAM, HHIPL1, HSPA12A, HTRA1, IGIP, IL17D, ITGA9-AS1, ITM2C, ITPK1, ITPKB, JAKMIP2, KAT2B, KCNIP1, KCNJ10,
KCNMB4, KIAA1755, LGI1, LHX2, LINC00092, LINC00499, LINC00641, LINC01114, LINC01785, LINC01998, LINC02123, LIX1, LMF1, LOH12CR2, LRP3, LRRC3B, LRRC4C, LRRC7, LRRN1, LSAMP, LYPD1, LYPD6, LYRM9, MAGI2, MAP6,
MAPK10, MAPK4, MAPK8IP1, MED29, MEGF10, MEGF8, METRN, MIR9-1HG, MIR9-2HG, MLC1, MMD2, MRAS, MRFAP1, MRO, MT3, MTSS2, NACC2, NCAM1, NCAM2, NCAN, NDP, NDRG2, NEK1, NGRN, NIM1K,
NKAIN3, NKAIN4, NLGN1, NLGN2, NLGN3, NORAD, NPAS3, NR2E1, NR2F1-AS1, NRG3, NRSN2, NRXN1, NTRK2, NTSR2, NWD1, OBI1-AS1, OPHN1, OSTM1-AS1, PAAF1, PALM, PANTR1, PCDH10, PCDH9, PCDHGA3, PCDHGB1,
PCDHGC3, PCYT1B, PEA15, PHACTR3, PITPNC1, PMP2, POLR3H, PON2, POU3F2, POU3F3, PPP1R9A, PPP2CB, PPP2R2B, PPP5D1P, PRKCA, PRNP, PRSS35, PRTFDC1, PSD2, PSMG3-AS1, PTN, PTPRA, PTPRZ1, QKI, RAB41,
RANBP3L, RFTN2, RGS20, RLBP1, ROM1, RPRD1A, SALL3, SCD5, SCG3, SCRG1, SCRN1, SDC3, SEPTIN7, SERP2, SESN3, SFXN5, SHISA7, SLC15A2, SLC1A2, SLC1A3, SLC1A4, SLC25A18, SLC25A23, SLC25A48, SLC35F1,
SLC39A12, SLC6A1, SLCO1C1, SLITRK2, SMIM45, SMOX, SNN, SORCS2, SOX2, SOX8, SPRYD3, SRI, ST6GALNAC6, STON2, STOX1, SYT11, TAFA5, TBCB, TCEAL2, TCEAL3, THRA, TLCD5, TMEM132A, TMEM132B, TMOD2,
TMPRSS5, TNIK, TP53BP2, TSC22D1, TSC22D4, TSPAN7, TSPYL3, TTYH1, TUBB2B, USP46, VAC14-AS1, WASF3, WDFY3-AS2, ZC3H12B, ZCCHC24, ZFR, ZFYVE21, ZHX3, ZMYND11, ZNF428, ZNF532, ZNF667-AS1, ZNF853, ZNRF3, ZSCAN18
